Mycobacterium avium: curated Gene Ontology annotations
Source: UniProt-GOA
Evidence codes: EXP inferred from experiment; IC inferred by curator; ISS sequence or structural similarity

encapsulin nanocompartment (cellular component, GO:0140737)
- enc (Type 2A encapsulin shell protein): located in, IC PMID:34362927; located in, ISS

fatty acid elongation (biological process, GO:0030497)
- mabA (3-oxoacyl-[acyl-carrier-protein] reductase MabA): involved in, ISS

2-methylisocitrate dehydratase activity (molecular function, GO:0047456)
- acn (Aconitate hydratase A): enables, ISS

3-oxoacyl-[acyl-carrier-protein] reductase (NADPH) activity (molecular function, GO:0004316)
- mabA: enables, ISS

4 iron, 4 sulfur cluster binding (molecular function, GO:0051539)
- acn: enables, ISS

NAD binding (molecular function, GO:0051287)
- gapA (Glyceraldehyde-3-phosphate dehydrogenase): enables, ISS

NADP binding (molecular function, GO:0050661)
- mabA: enables, ISS

aconitate hydratase activity (molecular function, GO:0003994)
- acn: enables, ISS

alanine racemase activity (molecular function, GO:0008784)
- alr (Alanine racemase): enables, EXP PMID:11267762

arachidonate-CoA ligase activity (molecular function, GO:0047676)
- mig (Medium-chain acyl-CoA ligase Mig): enables, EXP PMID:11690636

decanoate-CoA ligase activity (molecular function, GO:0102391)
- mig: enables, EXP PMID:11690636

enoyl-[acyl-carrier-protein] reductase (NADH) activity (molecular function, GO:0004318)
- inhA (Enoyl-[acyl-carrier-protein] reductase [NADH]): enables, ISS

glyceraldehyde-3-phosphate dehydrogenase (NAD+) (phosphorylating) activity (molecular function, GO:0004365)
- gapA: enables, ISS

guanine phosphoribosyltransferase activity (molecular function, GO:0052657)
- hpt (Hypoxanthine-guanine phosphoribosyltransferase): enables, ISS

hypoxanthine phosphoribosyltransferase activity (molecular function, GO:0004422)
- hpt: enables, ISS

mRNA 3'-UTR binding (molecular function, GO:0003730)
- acn: enables, ISS

mRNA binding (molecular function, GO:0003729)
- acn: enables, ISS

medium-chain fatty acid-CoA ligase activity (molecular function, GO:0031956)
- mig: enables, EXP PMID:19477415; enables, EXP PMID:11690636

trans-2-enoyl-CoA reductase (NADH) activity (molecular function, GO:0050343)
- inhA: enables, ISS
